Gene list: decreased thermal nociceptive threshold
Species: Mus musculus (genes given as human orthologs)
Database: Harmonizome dataset MPO Gene-Phenotype Associations
Description: a lower than average point at which thermal pain sensation is first detectable (Mammalian Phenotype Ontology, MP_0003998)
Link: http://www.informatics.jax.org/searches/Phat.cgi?id=MP:0003998
Set type: phenotype
Association: gene-phenotype associations from phenotyping studies of knockout mice
Measurement: association by various assays depending on phenotype

Genes (42):
- ARX (aristaless related homeobox)
- GABRA4 (gamma-aminobutyric acid type A receptor subunit alpha4)
- ADORA1 (adenosine A1 receptor)
- TLR2 (toll like receptor 2)
- FABP3 (fatty acid binding protein 3)
- CACNA1A (calcium voltage-gated channel subunit alpha1 A)
- SLC40A1 (solute carrier family 40 member 1)
- GRK5 (G protein-coupled receptor kinase 5)
- PITX3 (paired like homeodomain 3)
- SCN10A (sodium voltage-gated channel alpha subunit 10)
- GABBR2 (gamma-aminobutyric acid type B receptor subunit 2)
- GABBR1 (gamma-aminobutyric acid type B receptor subunit 1)
- KCND2 (potassium voltage-gated channel subfamily D member 2)
- SEMA6C (semaphorin 6C)
- ADGRG1 (adhesion G protein-coupled receptor G1)
- PRX (periaxin)
- SMN1 (survival of motor neuron 1, telomeric)
- TPCN2 (two pore segment channel 2)
- PDE8A (phosphodiesterase 8A)
- GRIN2D (glutamate ionotropic receptor NMDA type subunit 2D)
- RBFOX3 (RNA binding fox-1 homolog 3)
- B3GNT3 (UDP-GlcNAc:betaGal beta-1,3-N-acetylglucosaminyltransferase 3)
- OPRM1 (opioid receptor mu 1)
- LMO7 (LIM domain 7)
- BACE1 (beta-secretase 1)
- FRMPD4 (FERM and PDZ domain containing 4)
- NDN (necdin, MAGE family member)
- PPP2R5D (protein phosphatase 2 regulatory subunit B'delta)
- KCNA1 (potassium voltage-gated channel subfamily A member 1)
- MMP24 (matrix metallopeptidase 24)
- GNAO1 (G protein subunit alpha o1)
- OPRL1 (opioid related nociceptin receptor 1)
- NTRK1 (neurotrophic receptor tyrosine kinase 1)
- PSTPIP2 (proline-serine-threonine phosphatase interacting protein 2)
- SHANK3 (SH3 and multiple ankyrin repeat domains 3)
- GRIN2A (glutamate ionotropic receptor NMDA type subunit 2A)
- AFF2 (ALF transcription elongation factor 2)
- PPARD (peroxisome proliferator activated receptor delta)
- CNTNAP2 (contactin associated protein 2)
- ACP3 (acid phosphatase 3)
- ASIC3 (acid sensing ion channel subunit 3)
- FBXO11 (F-box protein 11)
